Organism: Rattus norvegicus
Source: miEAA, miRBase Seed family mature

microRNAs (1):
rno-miR-490-3p

microRNA set: AACCUGG
